positive regulation of ATP biosynthetic process
Homo sapiens, Gene Ontology annotations

Any process that activates or increases the frequency, rate or extent of ATP biosynthetic process.

Identifier: GO:2001171
Synonyms: positive regulation of ATP anabolism; positive regulation of ATP biosynthesis; positive regulation of ATP formation; positive regulation of ATP synthesis
Parent terms: is a positive regulation of purine nucleotide biosynthetic process; is a positive regulation of ATP metabolic process; is a regulation of ATP biosynthetic process
Regulates: positively regulates ATP biosynthetic process
Aspect: biological process
Evidence codes: IDA direct assay; IEA electronic annotation; IGI genetic interaction; IMP mutant phenotype; ISS sequence or structural similarity; TAS traceable author statement

Genes annotated directly (8):
- PINK1 (PTEN induced kinase 1): involved in, TAS PMID:20871098
- IL4 (interleukin 4): involved in, ISS (occurs in microglial cell)
- PPARA (peroxisome proliferator activated receptor alpha): acts upstream of, IMP (occurs in hepatocyte) PMID:31574452
- TMSB4X (thymosin beta 4 X-linked): involved in, IDA (occurs in endothelial cell of umbilical vein; has input ATP5F1A; regulates blood vessel endothelial cell migration; occurs in endothelial cell of umbilical vein; has input ATP5F1B) PMID:21106936
- VCP (valosin containing protein): involved in, IMP PMID:23498975
- ENO1 (enolase 1): involved in, IDA (occurs in cardiac myoblast; happens during cellular response to hypoxia) PMID:15459207; IGI with UniProtKB:Q01986 (occurs in cardiac myoblast; happens during cellular response to hypoxia) PMID:15459207
- PID1 (phosphotyrosine interaction domain containing 1): involved in, ISS; IEA
- TREM2 (triggering receptor expressed on myeloid cells 2): involved in, ISS (occurs in macrophage; occurs in microglial cell; part of positive regulation of microglial cell activation); IEA

Genes annotated directly: involved in, IEA (7):
- HNF1A (HNF1 homeobox A)
- NDUFC2 (NADH:ubiquinone oxidoreductase subunit C2)
- MAP2K1 (mitogen-activated protein kinase kinase 1)
- STAT3 (signal transducer and activator of transcription 3)
- TAFAZZIN (tafazzin, phospholipid-lysophospholipid transacylase)
- PRKN (parkin RBR E3 ubiquitin protein ligase)
- ADCY10 (adenylate cyclase 10)
